# striated muscle cell development (GO:0055002)

Organism: Caenorhabditis elegans
Source: WormEnrichr library Coexpression Predicted GO Biological Process 2018
Set type: genes predicted for the term from their co-expression with genes already linked to it

Genes (200):
frm-3, ceh-48, dpy-23, D1005.2, C17H11.6, bicd-1, uig-1, ptp-3, unc-112, F11E6.8, deb-1, syd-2, rpl-11.2, ajm-1, ceh-20, dre-1, peb-1, unc-78, cwn-1, unc-36, let-4, sup-37, spc-1, fut-8, aqp-2,
unc-83, twf-2, ptrn-1, acn-1, set-30, ddr-1, atgp-1, crb-1, ace-1, sup-12, egl-19, slo-1, F40F9.10, ric-3, ttx-1, W05B10.4, unc-44, egl-13, rhgf-2, zfh-2, alg-1, eff-1, ebax-1, ccep-290, mig-10,
acy-3, cysl-1, madd-2, egl-15, Y67D8C.9, vab-3, grh-1, stn-1, col-121, gid-2, dep-1, pat-2, dpy-17, F44A2.5, syd-1, tlp-1, pros-1, mig-6, sem-4, klc-2, dpy-10, smp-1, gldi-7, zoo-1, toca-1,
unc-97, kin-20, dgn-1, ZC190.4, lin-17, sax-3, hlh-30, tag-196, nab-1, dlg-1, ikb-1, unc-96, dyc-1, alp-1, egl-44, tln-1, pmk-3, grdn-1, nhr-3, pha-4, F54D1.6, daf-19, unc-73, pxn-2, iff-2,
mps-2, plx-2, exc-5, ftt-2, F43B10.1, hlb-1, ina-1, sdpn-1, emb-9, elt-3, unc-45, C14B9.2, snf-1, lrch-1, pdi-2, clec-78, tsp-14, chw-1, aat-3, egl-46, lin-1, unc-6, egl-30, unc-5, let-268,
cdk-14, apl-1, unc-53, B0198.3, let-2, vab-9, F47G4.4, lam-2, ptr-4, acy-1, sdn-1, apb-1, kal-1, zag-1, tnt-3, tni-1, ark-1, twk-31, hbl-1, cdh-3, rgl-1, zfp-1, dpy-14, eps-8, nsy-4,
unc-115, magi-1, mab-31, dys-1, atf-2, mig-15, dsh-1, twk-11, ceh-34, pat-4, blmp-1, nhl-1, efn-2, frm-2, acr-8, syg-2, asd-2, exc-7, gap-2, unc-82, jph-1, fmi-1, sqt-3, soc-2, dpy-7,
col-76, unc-129, rrc-1, his-71, sym-2, cog-1, F14B4.1, sfrp-1, rei-2, cwn-2, unc-70, dpy-2, syg-1, shn-1, jmjd-3.1, ldb-1, lgl-1, T04B8.5, tag-343, unc-29, R03E9.2, jac-1, kin-29, apa-2, lev-8
